Organism: Homo sapiens
Source: Harmonizome dataset GlyGen Glycosylated Proteins
Set type: glycan
Association: protein-ligand (chemical) associations curated from protein association studies
Measurement: association by literature curation

Genes (23):
ACE2 ANGPT2 ARSA CFB CSN1S1 ICAM2 IGHA1 IL6ST MMRN1 MUC1 MUC2 MUC4 MUC5AC MUC5B NRIP3 PRG4 PSAP STAB1 SUGT1 TEK VWF YIPF3 ZP3

Gene set: G32550BI
Link: https://glygen.org/glycan/G32550BI
